# resistance to chemicals: decreased (aureobasidin A)

Organism: Saccharomyces cerevisiae S288C
Source: Saccharomyces Genome Database phenotype annotations

Genes whose perturbation gives this phenotype (20):
- ARV1 (sterol homeostasis protein ARV1): null, classical genetics PMID:26460143
- COG3 (Golgi transport complex subunit COG3): null, heterozygous diploid, systematic mutation set PMID:24360837
- CVM1 (Cvm1p): null, classical genetics PMID:35766971
- GPI2 (phosphatidylinositol N-acetylglucosaminyltransferase): reduction of function, classical genetics PMID:18287539
- HRB1 (mRNA-binding protein): null, heterozygous diploid, systematic mutation set PMID:24360837
- KEI1 (Kei1p): conditional, classical genetics, permissive temperature, strong hypersensitivity PMID:19726565; null, heterozygous diploid, systematic mutation set PMID:24360837
- OSH3 (oxysterol-binding protein related protein OSH3): null, classical genetics PMID:24213531
- PDR17 (phosphatidylinositol transporter): null, classical genetics PMID:29240942
- RSN1 (Rsn1p): null, heterozygous diploid, systematic mutation set PMID:24360837
- SAM4 (S-adenosylmethionine-homocysteine S-methyltransferase SAM4): null, heterozygous diploid, systematic mutation set PMID:24360837
- SLM1 (phosphatidylinositol 4,5-bisphosphate-binding protein): null, classical genetics PMID:16738335
- SLM2 (phosphatidylinositol 4,5-bisphosphate-binding protein): null, classical genetics PMID:16738335
- SPF1 (ion-transporting P-type ATPase SPF1): null, classical genetics PMID:24392018; null, classical genetics PMID:30785834
- STT4 (1-phosphatidylinositol 4-kinase STT4): conditional, classical genetics, permissive temperature PMID:16847337
- SVF1 (Svf1p): null, classical genetics, mild growth defect in the presence of AbA PMID:36897280
- VPS51 (Vps51p): null, classical genetics PMID:26357016
- VPS52 (Vps52p): null, classical genetics PMID:26357016
- VPS53 (Vps53p): null, classical genetics PMID:26357016
- VPS54 (Vps54p): null, classical genetics PMID:26357016
- VPS74 (Vps74p): null, classical genetics PMID:22553352

Parent terms: is a resistance to chemicals: decreased
